PMC6547541-13059 2019 1713 MOESM2 ESM.xlsx-Eig UP-Unnamed 25
Homo sapiens, Enrichr library Rummagene signatures

Study: PMC6547541
Set type: gene sets mined from supplementary tables of open-access papers
Resource: https://rummagene.com/

Labelled up (64):
- SPTBN4 (spectrin beta, non-erythrocytic 4)
- LGALS9 (galectin 9)
- RGS11 (regulator of G protein signaling 11)
- MEIS3 (Meis homeobox 3)
- NOVA1 (NOVA alternative splicing regulator 1)
- HLA-DRB3 (major histocompatibility complex, class II, DR beta 3)
- MEIS3P1 (Meis homeobox 3 pseudogene 1)
- LRRC8E (leucine rich repeat containing 8 VRAC subunit E)
- MYT1 (myelin transcription factor 1)
- HLA-DRB1 (major histocompatibility complex, class II, DR beta 1)
- KCNJ16 (potassium inwardly rectifying channel subfamily J member 16)
- NFASC (neurofascin)
- NR6A1 (nuclear receptor subfamily 6 group A member 1)
- PTPRN (protein tyrosine phosphatase receptor type N)
- HLA-DQA2 (major histocompatibility complex, class II, DQ alpha 2)
- PIGR (polymeric immunoglobulin receptor)
- RHBDF1 (rhomboid 5 homolog 1)
- RGMA (repulsive guidance molecule BMP co-receptor a)
- HLA-DQA1 (major histocompatibility complex, class II, DQ alpha 1)
- SYT7 (synaptotagmin 7)
- SPNS2 (SPNS lysolipid transporter 2, sphingosine-1-phosphate)
- TAX1BP3 (Tax1 binding protein 3)
- MEIS3P2 (Meis homeobox 3 pseudogene 2)
- WFS1 (wolframin ER transmembrane glycoprotein)
- PF4 (platelet factor 4)
- LGALS9C (galectin 9C)
- HLA-DRB4 (major histocompatibility complex, class II, DR beta 4)
- SLC38A3 (solute carrier family 38 member 3)
- NKX2-2 (NK2 homeobox 2)
- RCC2 (regulator of chromosome condensation 2)
- SRF (serum response factor)
- RUNDC3A (RUN domain containing 3A)
- PF4V1 (platelet factor 4 variant 1)
- LGALS9B (galectin 9B)
- IFITM3 (interferon induced transmembrane protein 3)
- SFRP5 (secreted frizzled related protein 5)
- ZFP36L2 (ZFP36 like 2 zinc finger CCCH-type)
- RILP (Rab interacting lysosomal protein)
- PYCARD (PYD and CARD domain containing)
- PPP1R14B (protein phosphatase 1 regulatory inhibitor subunit 14B)
- TRIM6 (tripartite motif containing 6)
- IFIT2 (interferon induced protein with tetratricopeptide repeats 2)
- NCK2 (NCK adaptor protein 2)
- IFITM2 (interferon induced transmembrane protein 2)
- UNC13A (unc-13 homolog A)
- KCNQ4 (potassium voltage-gated channel subfamily Q member 4)
- RGS3 (regulator of G protein signaling 3)
- RASSF9 (Ras association domain family member 9)
- KCNMA1 (potassium calcium-activated channel subfamily M alpha 1)
- SYP (synaptophysin)
- SSH3 (slingshot protein phosphatase 3)
- TMEM63A (transmembrane protein 63A)
- TSPYL2 (TSPY like 2)
- MUC20 (mucin 20, cell surface associated)
- HLA-DRB5 (major histocompatibility complex, class II, DR beta 5)
- PROM2 (prominin 2)
- SCNN1A (sodium channel epithelial 1 subunit alpha)
- TUBB4A (tubulin beta 4A class IVa)
- SV2A (synaptic vesicle glycoprotein 2A)
- TXN (thioredoxin)
- STAP2 (signal transducing adaptor family member 2)
- TESC (tescalcin)
- TMPRSS3 (transmembrane serine protease 3)
- HLA-DOA (major histocompatibility complex, class II, DO alpha)
